maternal process involved in parturition (GO:0060137)
Rattus norvegicus, miEAA, GO Annotations indirect mature

microRNAs (2):
rno-miR-190a-5p, rno-miR-27b-3p
